# maintenance of centrosome location (GO:0051661)

Organism: Rattus norvegicus
Source: miEAA, GO Annotations indirect mature

microRNAs (1):
- rno-miR-139-5p
